Organism: Gallus gallus
Source: Gene Ontology annotations
Aspect: molecular function
Evidence codes: IBA biological aspect of ancestor; IEA electronic annotation

Genes annotated directly (2):
- ALPK1 (alpha kinase 1): enables, IBA; IEA
- GPI (glucose-6-phosphate isomerase): enables, IBA

Further genes annotated to more specific terms (37):
A0A8V1AGA3, ALDOB, CLN5, COLEC10, COLEC11, EGLN1, EGLN3, GALK1, GCK, HK1, HK2, HK3, HKDC1, IGF2R, KHK, LMAN2, LMAN2L, LOC428421, MRC3, MRC4, MRC5, OGFOD1, OGFOD2, P3H1, P3H2,
P3H3, P4HA1, P4HA2, P4HA3, P4HTM, PFKL, PFKM, PHYH, PLOD1, PLOD2, PYGL, SLC2A14

GO term: monosaccharide binding
Binding to a monosaccharide. Monosaccharides are the simplest carbohydrates; they are polyhydroxy aldehydes H[CH(OH)]nC(=O)H or polyhydroxy ketones H[CHOH]nC(=O)[CHOH]mH with three or more carbon atoms. They form the constitutional repeating units of oligo- and polysaccharides.
Identifier: GO:0048029
Parent terms: is a carbohydrate binding; is a small molecule binding
Child terms with annotated genes: galactose binding (1); D-glucose binding (7); D-mannose binding (10); L-ascorbic acid binding (15); fucose binding (1); fructose binding (4)
